Invertasome
Homo sapiens, Harmonizome dataset COMPARTMENTS Text-mining Protein Localization Evidence Scores 2025

A complex formed by a recombinase, a regulatory protein, and the DNA sequences bound by each protein; catalyzes a reversible site-specific recombination reaction that results in the alternate expression of one or more genes in various contexts. (Gene Ontology, GO_0031421)

Link: http://amigo.geneontology.org/amigo/term/GO:0031421
Set type: cellular component
Association: protein-cellular component associations from automated text-mining of biomedical literature
Measurement: association by text-mining

Genes (65):
RAD51, ANKRD54, TTR, TOX4, HMGB4, HMGN3, HBP1, DPPA5, HMGN2, PBX2, FEN1, TOX3, BBX, SPINK1, HMGN5, TOX2, ABCF1, CIC, CEBPZ, HMGB2, ARG2, PSMD1, CORO1C, HMGB3, TFEC,
HDGFL1, DNASE2, DNASE1L3, RREB1, SIGIRR, HMGN1, GALK1, IFI30, C5AR2, SMIM44, HMGB1, NFIX, NCAN, RAD23B, SMARCE1, NISCH, ADCY10, ZMPSTE24, TOX, AZU1, HDGF, RNASE2, HIPK2, DFFA, UBTF,
KLF1, PTPRZ1, PLA2G10, NDUFS1, USF1, SPI1, NSD2, GZMM, TCHP, PSAT1, SLPI, XPA, BBOX1, TINF2, PPIB
